Organism: Homo sapiens
Source: Harmonizome dataset PFOCR Pathway Figure Associations 2024
Set type: pathway
Association: protein-pathway associations extracted from figures in published literature
Measurement: association by literature curation

Genes (14):
- BMP2 (bone morphogenetic protein 2)
- BMP4 (bone morphogenetic protein 4)
- BMP7 (bone morphogenetic protein 7)
- GRB2 (growth factor receptor bound protein 2)
- HDAC1 (histone deacetylase 1)
- NODAL (nodal growth differentiation factor)
- SMAD1 (SMAD family member 1)
- SMAD2 (SMAD family member 2)
- SMAD3 (SMAD family member 3)
- SMAD4 (SMAD family member 4)
- SMAD5 (SMAD family member 5)
- SMAD6 (SMAD family member 6)
- SMAD7 (SMAD family member 7)
- TF (transferrin)

Gene set: PMC1599906__F3
TGFB signaling pathway (Pathway Figure Optical Character Recognition, )
Study: PMC1599906
Link: https://pfocr.wikipathways.org/figures/PMC1599906__F3.html
